Gene set: hexose transport (GO:0008645)
Species: Saccharomyces cerevisiae
Database: YeastEnrichr library GO Biological Process 2018
Set type: genes annotated to a Gene Ontology biological process

Genes (17):
- GAL2 (galactose permease GAL2)
- HXT1 (hexose transporter HXT1)
- HXT10 (hexose transporter HXT10)
- HXT11 (hexose transporter HXT11)
- HXT13 (hexose transporter HXT13)
- HXT14 (Hxt14p)
- HXT15 (hexose transporter HXT15)
- HXT16 (hexose transporter HXT16)
- HXT17 (hexose transporter HXT17)
- HXT3 (hexose transporter HXT3)
- HXT4 (hexose transporter HXT4)
- HXT5 (hexose transporter HXT5)
- HXT6 (hexose transporter HXT6)
- HXT7 (hexose transporter HXT7)
- HXT8 (hexose transporter HXT8)
- HXT9 (hexose transporter HXT9)
- SNF3 (glucose sensor)
